Organism: Homo sapiens
Source: Enrichr library Rare Diseases AutoRIF ARCHS4 Predictions
Set type: genes associated with a disease
Resource: https://amp.pharm.mssm.edu/geneshot/

Genes (200):
ABCD1, ABHD12, ACP2, ACP5, ACSL1, ADA2, ADAP2, AMPD3, ANXA11, AP5B1, ARAP1, ARHGAP31, ARHGEF11, ARHGEF2, ARL8A, ATP6V1B2, BCL3, C1QA, C1QC, C3AR1, C5AR1, CAPG, CAPZB, CCR1, CCR5,
CCRL2, CD14, CD163, CD4, CD68, CEBPB, CHMP4B, CHST11, CLCN7, CMKLR1, CREG1, CSF1R, CTSA, CTSB, CTSD, CTSL, CTSS, CTSZ, CXCL16, CXCL3, CYBB, CYP27A1, DHX58, DPP7, DRAM1,
EFHD2, EHBP1L1, EHD1, ELF4, EMILIN2, ENG, FAM20C, FCER1G, FCGRT, FLVCR2, FOLR2, FOSL2, FPR3, FTH1, FTL, FUCA1, FURIN, GAA, GAK, GM2A, GNAI2, GNS, GPR84, GRAMD1A, GRINA,
GRN, HCK, HEXB, HK3, HMOX1, ICAM1, IER3, IFI30, IFNGR2, IL13RA1, IL1RN, IRF5, ITGAX, KIAA0930, LACTB, LAMP1, LAPTM5, LGALS9, LGMN, LHFPL2, LILRB2, LILRB4, LILRB5, LITAF, LRP10,
MAN2B1, MAP2K3, MAPKAPK2, METRNL, MGAT1, MMP14, MMP19, MMP9, MOB3C, MSC, MVP, MYO9B, NCF2, NFKB2, NFKBIE, NINJ1, NPC2, NPL, NR1H3, NUCB1, OGFR, OGFRL1, OSCAR, PFKFB3, PI4K2A,
PIK3AP1, PIK3R5, PILRA, PIM3, PKD2L1, PLA2G7, PLAUR, PLD3, PLEKHM2, PLEKHO1, PLEKHO2, PLXND1, PNPLA6, PRKCD, PSAP, RAB20, RAB35, RAB5C, RAB7B, RAPGEF1, RASSF4, RELB, RNASE1, RNF19B, SBNO2,
SCPEP1, SDF4, SIGLEC1, SIGLEC9, SIRPA, SLAMF8, SLC15A3, SLC2A6, SLC36A1, SLC43A2, SLC49A3, SLCO2B1, SPHK1, SPI1, SPSB1, SQOR, SRC, SRXN1, STAB1, TBC1D2, TCIRG1, TFE3, TGOLN2, TICAM1, TLN1,
TLR2, TLR4, TMBIM1, TMEM127, TMEM51, TNFAIP2, TNFRSF14, TNFRSF1A, TNFRSF1B, TNFSF13, TNIP1, TNS3, TOM1, TPCN1, TPP1, TREM2, TRIM25, TYMP, TYROBP, UNC93B1, USF2, VASP, VSIG4, WDR81, ZC3H12A

Gene list: Krabbe leukodystrophy
